Organism: Homo sapiens
Source: Orphanet rare diseases and associated genes

Associated genes (1):
- NADK2 (NAD kinase 2, mitochondrial): disease-causing germline mutation(s) (loss of function), PMID:24847004

Disease: Progressive encephalopathy with leukodystrophy due to DECR deficiency
Progressive encephalopathy with leukodystrophy due to DECR deficiency is a rare mitochondrial disease, which presents with neonatal hypotonia, central nervous system abnormalities (ventriculomegaly, corpus callosum hypoplasia, cerebellar atrophy), acquired microcephaly, failure to thrive, developmental delay and intermittent lactic acidosis provoked by catabolic stress (e.g. infection). Hyperlysinemia and elevated C10:2 carnitine can be detected in plasma. Later on, epilepsy, cerebellar ataxia, renal tubular acidosis, severe encephalopathy, dystonia, spastic quadriplegia and other complications may develop.
Identifier: ORPHA:431361
Parent terms: is a Disorder of phospholipids, sphingolipids and fatty acids biosynthesis with central nervous system predominant involvement; is a Leukodystrophy; is a Neurometabolic disease
